Organism: Pseudomonas aeruginosa PAO1
Source: Gene Ontology annotations
Aspect: molecular function
Evidence codes: IEA electronic annotation

Genes annotated directly (1):
- PA3934 (hypothetical protein): enables, IEA

Further genes annotated to more specific terms (4):
PA4503 PA4504 PA4505 PA4506

GO term: oligopeptide transmembrane transporter activity
Enables the transfer of oligopeptides from one side of a membrane to the other. Oligopeptides are molecules that contain a small number (2 to 20) of amino-acid residues connected by peptide linkages.
Identifier: GO:0035673
Parent terms: is a transmembrane transporter activity
Child terms with annotated genes: dipeptide transmembrane transporter activity (4)
